Organism: Rattus norvegicus
Source: Alliance of Genome Resources disease annotations
Evidence codes: IEA electronic annotation

Associated genes (4):
- Aars1 (alanyl-tRNA synthetase 1): implicated via orthology, IEA based on ALA1 (Sce)
- Morc2 (MORC family CW-type zinc finger 2): implicated via orthology, IEA based on MORC2 (Hsa)
- Morc2b (microrchidia 2B): implicated via orthology, IEA based on MORC2 (Hsa)
- Aars2 (alanyl-tRNA synthetase 2, mitochondrial): implicated via orthology, IEA based on ALA1 (Sce)

Further genes annotated to more specific terms (6):
Coa7, Dcaf8, Gan, Rcc1, Setx, Tdp1

Disease: axonal neuropathy
Identifier: DOID:7319
Parent terms: is a neuropathy
Child terms with annotated genes: infection-induced acute-onset axonal neuropathy (1); Giant Axonal Neuropathy (2); Autosomal Recessive Spinocerebellar Ataxia with Axonal Neuropathy (3)
